# cytosolic large ribosomal subunit

Organism: Homo sapiens
Source: Harmonizome dataset GO Cellular Component Annotations 2023
Set type: cellular component
Association: gene-cellular component associations from curated gene annotations
Measurement: association by literature curation

The large subunit of a ribosome located in the cytosol. (Gene Ontology, GO_0022625)

Genes (53):
RPL10 RPL10A RPL10L RPL11 RPL12 RPL13 RPL13A RPL14 RPL15 RPL17 RPL18 RPL18A RPL19 RPL21 RPL22 RPL23A RPL24 RPL26 RPL26L1 RPL27 RPL27A RPL28 RPL29 RPL3 RPL30
RPL31 RPL32 RPL34 RPL35 RPL35A RPL36 RPL36AL RPL37 RPL37A RPL38 RPL39 RPL39L RPL39P5 RPL3L RPL4 RPL41 RPL5 RPL6 RPL7 RPL7A RPL7L1 RPL8 RPL9 RPLP0 RPLP0P6
RPLP1 RPLP2 UBA52

Link: http://amigo.geneontology.org/amigo/term/GO:0022625
